Organism: Homo sapiens
Source: miEAA, miRPathDB GO Biological process mature

microRNAs (3):
hsa-miR-1-3p, hsa-miR-100-5p, hsa-miR-5003-5p

microRNA set: ATP hydrolysis coupled ion transmembrane transport
